Sphincter 1 cell, Retina
Mus musculus, CellMarker 2.0

Papers: A transcriptome atlas of the mouse iris at single-cell resolution defines cell types and the genomic response to pupil dilation. eLife 2021 (PMID 34783308)
Tissue: Retina
Condition: normal

Marker genes (5):
- Ckm (creatine kinase, muscle): experiment (PMID 34783308)
- Ctnna3 (catenin alpha 3): experiment (PMID 34783308)
- Nptx2 (neuronal pentraxin 2): experiment (PMID 34783308)
- Rbfox3 (RNA binding protein, fox-1 homolog (C. elegans) 3): reported as NeuN; experiment (PMID 34783308)
- Ttn (titin): experiment (PMID 34783308)
